Organism: Homo sapiens
Source: Gene Ontology annotations
Aspect: biological process
Evidence codes: IDA direct assay; IEA electronic annotation; IMP mutant phenotype

Genes annotated directly (7):
- PTBP3 (polypyrimidine tract binding protein 3): involved in, IDA PMID:18335065; IEA
- TMBIM6 (transmembrane BAX inhibitor motif containing 6): involved in, IDA (has input XBP1) PMID:19328063; IEA
- PTBP2 (polypyrimidine tract binding protein 2): involved in, IDA PMID:18335065; IEA
- RPS26 (ribosomal protein S26): involved in, IDA PMID:15716004
- PTBP1 (polypyrimidine tract binding protein 1): involved in, IDA PMID:18335065; IEA
- ANGEL2 (angel homolog 2): involved in, IMP PMID:32732418
- RPS13 (ribosomal protein S13): involved in, IDA PMID:17881366

Further genes annotated to more specific terms (26):
- SNRPF (small nuclear ribonucleoprotein polypeptide F)
- C1QBP (complement C1q binding protein)
- U2AF2 (U2 small nuclear RNA auxiliary factor 2)
- SRSF7
- EFTUD2 (elongation factor Tu GTP binding domain containing 2)
- PRPF8 (pre-mRNA processing factor 8)
- SNRPB (small nuclear ribonucleoprotein polypeptides B and B1)
- RNPS1 (RNA binding protein with serine rich domain 1)
- SNRPD3 (small nuclear ribonucleoprotein D3 polypeptide)
- AAR2
- SNRPD2 (small nuclear ribonucleoprotein D2 polypeptide)
- SNRPE (small nuclear ribonucleoprotein polypeptide E)
- RBM20 (RNA binding motif protein 20)
- SRSF12
- SRSF6
- SRSF10
- PCBP4 (poly(rC) binding protein 4)
- SNRPG (small nuclear ribonucleoprotein polypeptide G)
- SAP18 (Sin3A associated protein 18)
- RBMX (RNA binding motif protein X-linked)
- SRSF9
- ACIN1 (apoptotic chromatin condensation inducer 1)
- SNRNP200 (small nuclear ribonucleoprotein U5 subunit 200)
- SRSF4
- SFSWAP
- SNRPD1 (small nuclear ribonucleoprotein D1 polypeptide)

GO term: negative regulation of RNA splicing
Any process that stops, prevents, or reduces the frequency, rate or extent of RNA splicing.
Identifier: GO:0033119
Parent terms: is a negative regulation of gene expression; is a regulation of RNA splicing
Regulates: negatively regulates RNA splicing
Child terms with annotated genes: negative regulation of mRNA splicing, via spliceosome (27)
